# CNIH4

Organism: Homo sapiens
Source: miEAA, miRTarBase mature

microRNAs (8):
hsa-miR-142-3p, hsa-miR-26b-5p, hsa-miR-301b-3p, hsa-miR-424-5p, hsa-miR-4468, hsa-miR-100-3p, hsa-miR-1-3p, hsa-miR-484
